Organism: Homo sapiens
Source: Harmonizome dataset HMDB Metabolites of Enzymes
Set type: metabolite
Association: protein-metabolite associations by manual literature curation
Measurement: association by literature curation

Genes (34):
APOA1, APOA4, APOA5, APOB, APOC3, APOE, CD36, CEL, CES1, CETP, CPT1A, CPT1B, CPT2, DGAT1, DGAT2, LIPA, LIPC, LIPE, LIPF, LIPG, LPL, MGLL, MOGAT1, MOGAT2, MOGAT3,
MTTP, P4HB, PLB1, PNLIP, PNLIPRP1, PNLIPRP2, PNPLA3, PNPLA4, SLC27A1

Gene set: TG(18:0/22:2(13Z,16Z)/22:6(4Z,7Z,10Z,13Z,16Z,19Z))
Link: http://www.hmdb.ca/metabolites/HMDB45233
